GO term: armadillo repeat domain binding
Species: Saccharomyces cerevisiae S288C
Database: Gene Ontology annotations
Description: Binding to an armadillo repeat domain, an approximately 40 amino acid long tandemly repeated sequence motif first identified in the Drosophila segment polarity protein armadillo. Arm-repeat proteins are involved in various processes, including intracellular signaling and cytoskeletal regulation.
Identifier: GO:0070016
Synonyms: Arm repeat domain binding; armadillo domain binding; armadillo repeat binding
Parent terms: is a protein domain specific binding
Aspect: molecular function
Evidence codes: IDA direct assay

Genes annotated directly (1):
- ATG13 (serine/threonine protein kinase regulatory subunit ATG13): enables, IDA (has input VAC8) PMID:31512555
